PMC5120258-srep37393-s5.xlsx-Glycoprotein-UP
Homo sapiens, Enrichr library Rummagene signatures

Study: PMC5120258
Set type: gene sets mined from supplementary tables of open-access papers
Resource: https://rummagene.com/

Labelled up (133):
- ADCY4 (adenylate cyclase 4)
- ADCY5 (adenylate cyclase 5)
- ADRA1D (adrenoceptor alpha 1D)
- ADRA2A (adrenoceptor alpha 2A)
- AMN (amnion associated transmembrane protein)
- ATP1B2 (ATPase Na+/K+ transporting subunit beta 2)
- AVPR1A (arginine vasopressin receptor 1A)
- B3GAT2 (beta-1,3-glucuronyltransferase 2)
- B3GNT4 (UDP-GlcNAc:betaGal beta-1,3-N-acetylglucosaminyltransferase 4)
- BDNF (brain derived neurotrophic factor)
- CACNA1E (calcium voltage-gated channel subunit alpha1 E)
- CACNG4 (calcium voltage-gated channel auxiliary subunit gamma 4)
- CBLN1 (cerebellin 1 precursor)
- CCKBR (cholecystokinin B receptor)
- CDCP1 (CUB domain containing protein 1)
- CHRD (chordin)
- CHRNB1 (cholinergic receptor nicotinic beta 1 subunit)
- CHRND (cholinergic receptor nicotinic delta subunit)
- COCH (cochlin)
- COL25A1 (collagen type XXV alpha 1 chain)
- COL27A1 (collagen type XXVII alpha 1 chain)
- COL2A1 (collagen type II alpha 1 chain)
- COMP (cartilage oligomeric matrix protein)
- CPXM1 (carboxypeptidase X, M14 family member 1)
- CRTAC1 (cartilage acidic protein 1)
- DCHS2 (dachsous cadherin-related 2)
- DKK2 (dickkopf Wnt signaling pathway inhibitor 2)
- DRD4 (dopamine receptor D4)
- ECE2 (endothelin converting enzyme 2)
- EFNA2 (ephrin A2)
- EPHA6 (EPH receptor A6)
- ESR1 (estrogen receptor 1)
- F12 (coagulation factor XII)
- FGF5 (fibroblast growth factor 5)
- FGF8 (fibroblast growth factor 8)
- FGF9 (fibroblast growth factor 9)
- FLT3 (fms related receptor tyrosine kinase 3)
- FNDC1 (fibronectin type III domain containing 1)
- GABBR2 (gamma-aminobutyric acid type B receptor subunit 2)
- GABRA4 (gamma-aminobutyric acid type A receptor subunit alpha4)
- GALR1 (galanin receptor 1)
- GALR2 (galanin receptor 2)
- GDNF (glial cell derived neurotrophic factor)
- GFRA2 (GDNF family receptor alpha 2)
- GNAS (GNAS complex locus)
- GPR158 (G protein-coupled receptor 158)
- GRIK5 (glutamate ionotropic receptor kainate type subunit 5)
- GRIN1 (glutamate ionotropic receptor NMDA type subunit 1)
- GRIN2A (glutamate ionotropic receptor NMDA type subunit 2A)
- GRIN2D (glutamate ionotropic receptor NMDA type subunit 2D)
- GRIN3B (glutamate ionotropic receptor NMDA type subunit 3B)
- GRM4 (glutamate metabotropic receptor 4)
- HCN2 (hyperpolarization activated cyclic nucleotide gated potassium and sodium channel 2)
- HS3ST1 (heparan sulfate-glucosamine 3-sulfotransferase 1)
- HTR1B (5-hydroxytryptamine receptor 1B)
- ICAM5 (intercellular adhesion molecule 5)
- IDUA (alpha-L-iduronidase)
- IGSF9B (immunoglobulin superfamily member 9B)
- INA (internexin neuronal intermediate filament protein alpha)
- INHBB (inhibin subunit beta B)
- INSRR (insulin receptor related receptor)
- KCNA2 (potassium voltage-gated channel subfamily A member 2)
- KCNC3 (potassium voltage-gated channel subfamily C member 3)
- KCNH2 (potassium voltage-gated channel subfamily H member 2)
- KCNK12 (potassium two pore domain channel subfamily K member 12)
- KCNK13 (potassium two pore domain channel subfamily K member 13)
- KCNK3 (potassium two pore domain channel subfamily K member 3)
- KCNK9 (potassium two pore domain channel subfamily K member 9)
- KIRREL2 (kirre like nephrin family adhesion molecule 2)
- KISS1R (KISS1 receptor)
- KIT (KIT proto-oncogene, receptor tyrosine kinase)
- KREMEN2 (kringle containing transmembrane protein 2)
- LGI3 (leucine rich repeat LGI family member 3)
- LGR5 (leucine rich repeat containing G protein-coupled receptor 5)
- LINGO1 (leucine rich repeat and Ig domain containing 1)
- LRFN2 (leucine rich repeat and fibronectin type III domain containing 2)
- LRFN5 (leucine rich repeat and fibronectin type III domain containing 5)
- LRP1 (LDL receptor related protein 1)
- LRP2 (LDL receptor related protein 2)
- LTBP4 (latent transforming growth factor beta binding protein 4)
- LTK (leukocyte receptor tyrosine kinase)
- MAPT (microtubule associated protein tau)
- MINAR1 (membrane integral NOTCH2 associated receptor 1)
- MMP9 (matrix metallopeptidase 9)
- NEFL (neurofilament light chain)
- NOTUM (notum, palmitoleoyl-protein carboxylesterase)
- NPBWR1 (neuropeptides B and W receptor 1)
- NPR1 (natriuretic peptide receptor 1)
- NPTX1 (neuronal pentraxin 1)
- NRN1 (neuritin 1)
- NRXN2 (neurexin 2)
- NTF3 (neurotrophin 3)
- NTN1 (netrin 1)
- NXPH4 (neurexophilin 4)
- OSTM1 (osteoclastogenesis associated transmembrane protein 1)
- OXTR (oxytocin receptor)
- PDGFRA (platelet derived growth factor receptor alpha)
- PLPP2 (phospholipid phosphatase 2)
- PLXNA4 (plexin A4)
- PRSS16 (serine protease 16)
- PTGER3 (prostaglandin E receptor 3)
- PTH1R (parathyroid hormone 1 receptor)
- RAMP2 (receptor activity modifying protein 2)
- RCN1 (reticulocalbin 1)
- RGMA (repulsive guidance molecule BMP co-receptor a)
- RGS20 (regulator of G protein signaling 20)
- ROR2 (ROR family WNT receptor 2)
- RPRM (reprimo, TP53 dependent G2 arrest mediator homolog)
- RSPO3 (R-spondin 3)
- RTBDN (retbindin)
- RTN4RL2 (reticulon 4 receptor like 2)
- S1PR5 (sphingosine-1-phosphate receptor 5)
- SCN4B (sodium voltage-gated channel beta subunit 4)
- SCNN1G (sodium channel epithelial 1 subunit gamma)
- SFRP1 (secreted frizzled related protein 1)
- SHH (sonic hedgehog signaling molecule)
- SLC10A4 (solute carrier family 10 member 4)
- SLC26A5 (solute carrier family 26 member 5)
- SLC4A11 (solute carrier family 4 member 11)
- SLC6A20 (solute carrier family 6 member 20)
- SLC8A2 (solute carrier family 8 member A2)
- SLITRK3 (SLIT and NTRK like family member 3)
- SPON1 (spondin 1)
- SYPL2 (synaptophysin like 2)
- TACR1 (tachykinin receptor 1)
- TMEM132B (transmembrane protein 132B)
- ULBP1 (UL16 binding protein 1)
- ULBP2 (UL16 binding protein 2)
- ULBP3 (UL16 binding protein 3)
- WNT16 (Wnt family member 16)
- WNT2B (Wnt family member 2B)
- WNT3 (Wnt family member 3)
- WNT6 (Wnt family member 6)
